telencephalon
Danio rerio, FishEnrichr library Anatomy GeneRIF Predicted zscore

Set type: genes predicted for the term from their co-expression with genes already linked to it

Genes (12):
draxina, epha4a, fgfr2, fgfrl1b, gja1b, gsk3ba, mef2cb, mul2, ndrg4, stmn2b, tgfb1a, zeb1b
